Set: Ectromelia virus ERPV serpin
Species: Homo sapiens
Database: Enrichr library Virus-Host PPI P-HIPSTer 2020
Set type: human proteins that interact, or are predicted to interact, with a virus or viral protein
Resource: http://phipster.org/

Genes (36):
- YWHAQ (tyrosine 3-monooxygenase/tryptophan 5-monooxygenase activation protein theta)
- SFN (stratifin)
- PLAU (plasminogen activator, urokinase)
- APP (amyloid beta precursor protein)
- COPB1 (coat protein complex I subunit beta 1)
- SERPIND1 (serpin family D member 1)
- FYN (FYN proto-oncogene, Src family tyrosine kinase)
- GRB2 (growth factor receptor bound protein 2)
- SQSTM1 (sequestosome 1)
- YWHAH (tyrosine 3-monooxygenase/tryptophan 5-monooxygenase activation protein eta)
- YWHAB (tyrosine 3-monooxygenase/tryptophan 5-monooxygenase activation protein beta)
- ITGA4 (integrin subunit alpha 4)
- SERPINF1 (serpin family F member 1)
- SERPINB12 (serpin family B member 12)
- BAG3 (BAG cochaperone 3)
- EP300 (EP300 lysine acetyltransferase)
- PLS3 (plastin 3)
- YWHAZ (tyrosine 3-monooxygenase/tryptophan 5-monooxygenase activation protein zeta)
- EGFR (epidermal growth factor receptor)
- SERPINI1 (serpin family I member 1)
- YWHAE (tyrosine 3-monooxygenase/tryptophan 5-monooxygenase activation protein epsilon)
- ERBB2 (erb-b2 receptor tyrosine kinase 2)
- HSPA4 (heat shock protein family A (Hsp70) member 4)
- YWHAG (tyrosine 3-monooxygenase/tryptophan 5-monooxygenase activation protein gamma)
- SERPINE2 (serpin family E member 2)
- CSNK2A1 (casein kinase 2 alpha 1)
- SERPINA12 (serpin family A member 12)
- FN1 (fibronectin 1)
- ATM (ATM serine/threonine kinase)
- MSN (moesin)
- EZR (ezrin)
- SERPINB1 (serpin family B member 1)
- SRC (SRC proto-oncogene, non-receptor tyrosine kinase)
- PRSS3P2 (PRSS3 pseudogene 2)
- TRIM28 (tripartite motif containing 28)
- STAT1 (signal transducer and activator of transcription 1)
